GO term: intraciliary anterograde transport
Species: Gallus gallus
Database: Gene Ontology annotations
Description: The directed movement of large protein complexes along microtubules from the cell body toward the tip of a cilium (also called flagellum), mediated by motor proteins.
Identifier: GO:0035720
Synonyms: intraflagellar anterograde transport
Parent terms: is a intraciliary transport
Aspect: biological process
Evidence codes: IEA electronic annotation

Genes annotated directly: involved in, IEA (5):
ICK, IFT122, IFT140, IFT52, WDR35
